Signature: Breast_Lee06_17genes_down_VitD3
Species: Homo sapiens
Database: GeneSigDB
Description: Table 2.Down-regulated gene expression by Vitamin D3 analog  Ro3582  in MCF10 breast epithelial cells http://www.sciencedirect.com.ezp-prod1.hul.harvard.edu/science?_ob=ArticleURL&_udi=B6T4P-4JWDY2D-2&_user=209690&_rdoc=1&_fmt=&_orig=search&_sort=d&view=c&_acct=C000014438&_version=1&_urlVersion=0&_userid=209690&md5=a7f1ea970a660c5d25d4840b25da001f
Tissue: Breast
Study organism: Human
Platform: affy_U133A_2
Source paper: PMID 16737686, Table21

Genes (16):
DSC2, CD180, IER3, CA12, THBS1, MYB, GAS1, TLE1, ADGRL3, CEACAM1, VCAN, LAMB1, FZD7, ADORA2B, CCN2, DST
